Disease: Sexual Infantilism
Species: Homo sapiens
Database: Rat Genome Database disease ontology annotations
Description: The permanent lack of SEXUAL DEVELOPMENT in an individual. This defect is usually observed at an age after expected PUBERTY.
Identifier: DOID:9001604
Synonyms: Genital Infantilism
Parent terms: is a gonadal dysgenesis; is a hypogonadism
Evidence codes: EXP inferred from experiment

Genes annotated directly (1):
- CYP19A1 (cytochrome P450 family 19 subfamily A member 1): EXP from CTD PMID:8265607
